Organism: Danio rerio
Source: Alliance of Genome Resources disease annotations
Evidence codes: IEA electronic annotation

Associated genes (2):
- smad3a (SMAD family member 3a): implicated via orthology, IEA based on SMAD3 (Hsa)
- smad3b (SMAD family member 3b): implicated via orthology, IEA based on SMAD3 (Hsa)

Disease: Loeys-Dietz syndrome 3
A Loeys-Dietz syndrome that has material basis in heterozygous mutation in the SMAD3 gene on chromosome 15q.
Identifier: DOID:0070237
Synonyms: ANEURYSM-OSTEOARTHRITIS SYNDROME; aneurysms-osteoarthritis syndrome; LDS1C; LDS3; LOEYS-DIETZ SYNDROME, TYPE 1C; Loeys-Dietz syndrome with osteoarthritis
Parent terms: is a Loeys-Dietz syndrome
